# mitochondrion

Organism: Aspergillus nidulans FGSC A4
Source: Gene Ontology annotations
Aspect: cellular component
Evidence codes: IBA biological aspect of ancestor; IC inferred by curator; IDA direct assay; IEA electronic annotation; ISA sequence alignment; ISS sequence or structural similarity

A semiautonomous, self replicating organelle that occurs in varying numbers, shapes, and sizes in the cytoplasm of virtually all eukaryotic cells. It is notably the site of tissue respiration.

Genes annotated directly (18):
- alxA: is active in, IBA | located in, IDA PMID:19020091; IEA
- ANIA_00824 (protein scdA): is active in, IBA | located in, ISA PMID:15554960
- ANIA_01267 (protein hmbB): located in, IDA PMID:25156107
- ANIA_02185 (ribonuclease): located in, IDA PMID:21131437; IEA
- ANIA_02999 (isocitrate dehydrogenase (NADP(+)) idpA): is active in, IBA | located in, IDA PMID:11483612
- ANIA_04255 (hexokinase hxkC): located in, IDA PMID:17226029
- ANIA_04304 (monothiol glutaredoxin GRX5): is active in, IEA | located in, IEA
- ANIA_06279 (carnitine O-acetyltransferase acuJ): is active in, IBA | located in, IDA PMID:21296915
- ANIA_07287 (protein acuL): is active in, IBA | located in, IDA PMID:24835019
- ANIA_10512 (thiolase family protein): is active in, IBA | located in, IEA; ISA PMID:15554960
- atp8: located in, IC PMID:7945306
- citA: located in, IDA PMID:20173036; IDA PMID:20437151; ISA PMID:9163747
- coaT (acetyl-CoA hydrolase ACH1): is active in, IBA | located in, IDA PMID:18331473; IEA
- cysA: located in, IEA; ISS
- cysB: located in, IEA; ISS
- echA (enoyl-CoA hydratase echA): is active in, IBA | located in, IDA PMID:15554960
- glr1 (glutathione-disulfide reductase glrA): is active in, IBA | located in, IDA PMID:19171936
- pgkA (phosphoglycerate kinase pgkA): located in, IEA; ISS

Genes annotated directly: is active in, IBA (235):
adk1, amcA, AN3663, AN6010, ANIA_00043, ANIA_00309, ANIA_00325, ANIA_00346, ANIA_00357, ANIA_00395, ANIA_00428, ANIA_00447, ANIA_00593, ANIA_00716, ANIA_00730, ANIA_00731, ANIA_00785, ANIA_00795, ANIA_00889, ANIA_00894, ANIA_00914, ANIA_00943, ANIA_01083, ANIA_01094, ANIA_01149,
ANIA_01193, ANIA_01247, ANIA_01436, ANIA_01469, ANIA_01548, ANIA_01559, ANIA_01642, ANIA_01782, ANIA_01825, ANIA_01936, ANIA_01993, ANIA_01999, ANIA_02008, ANIA_02173, ANIA_02192, ANIA_02215, ANIA_02529, ANIA_02696, ANIA_02813, ANIA_02896, ANIA_02930, ANIA_02939, ANIA_03027, ANIA_03058, ANIA_03085,
ANIA_03298, ANIA_03305, ANIA_03430, ANIA_03461, ANIA_03591, ANIA_03596, ANIA_03603, ANIA_03639, ANIA_03840, ANIA_03849, ANIA_03916, ANIA_03947, ANIA_03980, ANIA_04002, ANIA_04039, ANIA_04250, ANIA_04294, ANIA_04323, ANIA_04384, ANIA_04387, ANIA_04468, ANIA_04549, ANIA_04687, ANIA_04690, ANIA_04708,
ANIA_04753, ANIA_04755, ANIA_04779, ANIA_04781, ANIA_04918, ANIA_05110, ANIA_05132, ANIA_05178, ANIA_05188, ANIA_05191, ANIA_05234, ANIA_05298, ANIA_05434, ANIA_05518, ANIA_05522, ANIA_05543, ANIA_05564, ANIA_05589, ANIA_05623, ANIA_05732, ANIA_05738, ANIA_05741, ANIA_05801, ANIA_05813, ANIA_05829,
ANIA_05852, ANIA_05953, ANIA_05957, ANIA_06026, ANIA_06087, ANIA_06108, ANIA_06126, ANIA_06168, ANIA_06207, ANIA_06253, ANIA_06287, ANIA_06329, ANIA_06368, ANIA_06386, ANIA_06488, ANIA_06520, ANIA_06522, ANIA_06580, ANIA_06639, ANIA_06699, ANIA_06717, ANIA_06808, ANIA_06936, ANIA_06996, ANIA_07028,
ANIA_07029, ANIA_07040, ANIA_07042, ANIA_07068, ANIA_07094, ANIA_07304, ANIA_07324, ANIA_07339, ANIA_07361, ANIA_07450, ANIA_07451, ANIA_07489, ANIA_07497, ANIA_07525, ANIA_07642, ANIA_07752, ANIA_07878, ANIA_07977, ANIA_08044, ANIA_08058, ANIA_08080, ANIA_08248, ANIA_08273, ANIA_08317, ANIA_08346,
ANIA_08356, ANIA_08553, ANIA_08603, ANIA_08653, ANIA_08654, ANIA_08707, ANIA_09032, ANIA_09066, ANIA_09080, ANIA_09128, ANIA_09277, ANIA_10064, ANIA_10205, ANIA_10290, ANIA_10395, ANIA_10438, ANIA_10440, ANIA_10447, ANIA_10494, ANIA_10498, ANIA_10503, ANIA_10514, ANIA_10552, ANIA_10553, ANIA_10555,
ANIA_10586, ANIA_10622, ANIA_10624, ANIA_10625, ANIA_10642, ANIA_10660, ANIA_10671, ANIA_10764, ANIA_10787, ANIA_10800, ANIA_10815, ANIA_10829, ANIA_10888, ANIA_11001, ANIA_11022, ANIA_11045, ANIA_11062, ANIA_11129, ANIA_11161, ANIA_11221, ANIA_11278, ANIA_11303, ANIA_11543, ANIA_11565, ANID_20012,
apsA, argB, atp25, bioDA, ccp1, coq4, cox10, cox23, fgaCat, fmn1, fmp52, gatA, guf1, hemA, ilv3, ilv3B, ipp1, lysB, maiA, mclA, mcr1, mdv1, panB, pdx1, pkfC,
ppmA, prnD, prxA, rcf1, rgsB, sidH, swoH, swtcG, tpc1, utp10

Genes annotated directly: is active in, IBA | located in, IEA (95):
ANIA_06577, ANIA_02432, ANIA_11175, ANIA_05616, ANIA_08780, pif1, ANIA_10584, ANIA_10771, ANIA_10348, ANIA_03412, phb1, ANIA_08284, ANIA_03089, ANIA_10393, ANIA_00951, ANIA_10711, ANIA_04746, ANIA_07435, ANIA_03758, ANIA_04415, AN9486, ANIA_03736, ANIA_00848, kgd1, ANIA_03865,
ANIA_06526, ANIA_01396, ANIA_03466, ANIA_06272, ANIA_01868, ANIA_07000, ANIA_06844, ANIA_02295, ANIA_09401, ANIA_08274, ANIA_10940, ANIA_10717, ANIA_00936, ANIA_09062, ANIA_01780, ANIA_01957, ANIA_01059, ANIA_00997, ANIA_05300, ANIA_00910, ANIA_06255, ANIA_05790, rrg9, ANIA_05203, ANIA_01198,
ANIA_00836, ANIA_10535, ANIA_09461, ANIA_10901, ANIA_10823, ANIA_10195, ANIA_06599, ANIA_02526, ANIA_06597, ANIA_04792, nempA, ANIA_11568, ANIA_06708, ANIA_03068, AN2103, mef1, ANIA_10353, ANIA_10745, acoA, ANIA_01003, isa1, ANIA_10278, ANIA_01986, ANIA_03223, ANIA_02916,
ANIA_01287, ANIA_01074, rsm10, ANIA_03073, ptcF, ANIA_02508, ANIA_00046, ANIA_10879, ANIA_01479, ANIA_00840, ANIA_01084, ANIA_01710, ANIA_06041, acpA, ANIA_06891, ANIA_10437, AN9400, ANIA_04164, ANIA_04740, ANIA_02261

Genes annotated directly: located in, IEA (133):
aim24, ala1, AN10778, ANIA_00040, ANIA_00048, ANIA_00116, ANIA_00123, ANIA_00142, ANIA_00252, ANIA_00259, ANIA_00470, ANIA_00476, ANIA_00616, ANIA_00630, ANIA_00747, ANIA_01066, ANIA_01093, ANIA_01104, ANIA_01133, ANIA_01150, ANIA_01348, ANIA_01393, ANIA_01444, ANIA_01466, ANIA_01770,
ANIA_01970, ANIA_01996, ANIA_02023, ANIA_02315, ANIA_02326, ANIA_02875, ANIA_02906, ANIA_02949, ANIA_02971, ANIA_02993, ANIA_03011, ANIA_03462, ANIA_03467, ANIA_03645, ANIA_03649, ANIA_03653, ANIA_03738, ANIA_03744, ANIA_03927, ANIA_04300, ANIA_04308, ANIA_04492, ANIA_04500, ANIA_04613, ANIA_04688,
ANIA_04723, ANIA_04730, ANIA_04842, ANIA_04875, ANIA_04954, ANIA_04977, ANIA_05008, ANIA_05164, ANIA_05588, ANIA_05629, ANIA_05703, ANIA_05753, ANIA_05999, ANIA_06037, ANIA_06077, ANIA_06146, ANIA_06376, ANIA_06399, ANIA_06540, ANIA_06593, ANIA_06643, ANIA_06737, ANIA_06841, ANIA_06842, ANIA_06904,
ANIA_07047, ANIA_07609, ANIA_07629, ANIA_07711, ANIA_08065, ANIA_08156, ANIA_08256, ANIA_08605, ANIA_08750, ANIA_08763, ANIA_08791, ANIA_09065, ANIA_09078, ANIA_09403, ANIA_09469, ANIA_10012, ANIA_10018, ANIA_10032, ANIA_10091, ANIA_10161, ANIA_10212, ANIA_10229, ANIA_10445, ANIA_10713, ANIA_10806,
ANIA_10922, ANIA_10978, ANIA_11377, ANID_20002, ANID_20006, ANID_20013, ANID_20015, ANID_20016, arg2, argEF, atg3, atg4, atp4, cox5b, cprA, cyp4, erg10B, fen1, hsp60, lcl3, lysF, mcsA, mef2, mrh4, mrpl4,
MZM1, oxr1, pam16, pre6, rsm25, tah18, tim10, tim13

Genes annotated directly: is active in, IEA (7):
ANIA_00253, ANIA_01743, ANIA_05786, ANIA_06297, ANIA_06572, COQ7, mdr2

Genes annotated directly: is active in, IBA; IEA | located in, IEA (5):
- acoB
- ANIA_06069 (DNA ligase (ATP) CDC9)
- ANIA_06073 (prohibitin subunit PHB2)
- ANIA_08874 (dynamin-related GTPase DNM1)
- sod2 (superoxide dismutase sodB)

Genes annotated directly: is active in, IBA; IEA (5):
- horA (ubiquinone biosynthesis protein COQ11)
- ANIA_11125 (glycine--tRNA ligase)
- ANIA_10340 (trans-hexaprenyltranstransferase)
- ANIA_00604 (UV-endonuclease UVE-1)
- COQ6

Further genes annotated to more specific terms (231):
AN8690 ANIA_00066 ANIA_00190 ANIA_00257 ANIA_00349 ANIA_00394 ANIA_00403 ANIA_00559 ANIA_00657 ANIA_00861 ANIA_00870 ANIA_00896 ANIA_01022 ANIA_01063 ANIA_01095 ANIA_01105 ANIA_01230 ANIA_01237 ANIA_01269 ANIA_01347 ANIA_01372 ANIA_01523 ANIA_01636 ANIA_01726 ANIA_01850
ANIA_01892 ANIA_01917 ANIA_01954 ANIA_02021 ANIA_02057 ANIA_02180 ANIA_02260 ANIA_02268 ANIA_02316 ANIA_02414 ANIA_02590 ANIA_02638 ANIA_02720 ANIA_02762 ANIA_02977 ANIA_02991 ANIA_03034 ANIA_03131 ANIA_03149 ANIA_03173 ANIA_03228 ANIA_03458 ANIA_03595 ANIA_03635 ANIA_03655
ANIA_03657 ANIA_03803 ANIA_03862 ANIA_03901 ANIA_03922 ANIA_03926 ANIA_04010 ANIA_04046 ANIA_04064 ANIA_04162 ANIA_04251 ANIA_04295 ANIA_04307 ANIA_04309 ANIA_04352 ANIA_04386 ANIA_04388 ANIA_04402 ANIA_04403 ANIA_04424 ANIA_04430 ANIA_04508 ANIA_04557 ANIA_04611 ANIA_04633
ANIA_04655 ANIA_04714 ANIA_04863 ANIA_04955 ANIA_05103 ANIA_05146 ANIA_05162 ANIA_05356 ANIA_05497 ANIA_05579 ANIA_05597 ANIA_05670 ANIA_05724 ANIA_05909 ANIA_05969 ANIA_05971 ANIA_05978 ANIA_06022 ANIA_06032 ANIA_06039 ANIA_06054 ANIA_06254 ANIA_06263 ANIA_06302 ANIA_06348
ANIA_06375 ANIA_06397 ANIA_06557 ANIA_06564 ANIA_06631 ANIA_06690 ANIA_06707 ANIA_06843 ANIA_06897 ANIA_07233 ANIA_07360 ANIA_07449 ANIA_07500 ANIA_07549 ANIA_07561 ANIA_07671 ANIA_07699 ANIA_07701 ANIA_07724 ANIA_07742 ANIA_07826 ANIA_07984 ANIA_08059 ANIA_08118 ANIA_08225
ANIA_08229 ANIA_08525 ANIA_08762 ANIA_08785 ANIA_08793 ANIA_08794 ANIA_08837 ANIA_08920 ANIA_08959 ANIA_09118 ANIA_09278 ANIA_09315 ANIA_09405 ANIA_10159 ANIA_10172 ANIA_10178 ANIA_10249 ANIA_10250 ANIA_10391 ANIA_10453 ANIA_10525 ANIA_10527 ANIA_10568 ANIA_10569 ANIA_10585
ANIA_10609 ANIA_10626 ANIA_10686 ANIA_10718 ANIA_10782 ANIA_10784 ANIA_10828 ANIA_10847 ANIA_10924 ANIA_10973 ANIA_10983 ANIA_11041 ANIA_11107 ANIA_11136 ANIA_11137 ANIA_11230 ANIA_11304 ANIA_11317 ANIA_11347 ANIA_11487 ANIA_11499 ANID_20000 ANID_20001 ANID_20004 ANID_20005
ANID_20007 ANID_20008 ANID_20010 ANID_20011 ANID_20014 ANID_20017 ANID_20018 ANID_20019 atm1 atp23 atp9 ausN bna4 cbp4 cbr1 cdc48 choC cox15 cox16 cpa-1 cycA cym1 cysF dre2 fis1
gem1 grpE hem14 hsp78 hxkA lbsA mdm12 mdm34 mdmB mia40 mic60 mmm1 mrsA npl4 ornA pam17 pam18 pim1 prnC rip1 sam50 sdh2 she9 tim21 tim44
tim50 tim9 tom40 tom70 trm5 yme2

Identifier: GO:0005739
Synonyms: mitochondria
Parent terms: is a intracellular membrane-bounded organelle; part of cytoplasm
Child terms with annotated genes: mitochondrial envelope (293); mitochondrial matrix (134); mitochondrial protein-containing complex (103)
